# Doxepin H1-Antihistamine Action

Organism: Mus musculus
Source: PathWhiz, Enrichment Map gene sets
Note: members projected from human orthologs

Genes (8):
- Plcb1 (phospholipase C, beta 1)
- Gnb1 (guanine nucleotide binding protein (G protein), beta 1)
- Nfkb1 (nuclear factor of kappa light polypeptide gene enhancer in B cells 1, p105)
- Gnaq (guanine nucleotide binding protein, alpha q polypeptide)
- Itpr1 (inositol 1,4,5-trisphosphate receptor 1)
- Prkcb (protein kinase C, beta)
- Gng2 (guanine nucleotide binding protein (G protein), gamma 2)
- Hrh1 (histamine receptor H1)

Identifier: PW060816
